hydrolase activity, acting on carbon-nitrogen (but not peptide) bonds, in cyclic amides
Aspergillus nidulans FGSC A4, Gene Ontology annotations

Catalysis of the hydrolysis of any non-peptide carbon-nitrogen bond in a cyclic amide.

Identifier: GO:0016812
Parent terms: is a hydrolase activity, acting on carbon-nitrogen (but not peptide) bonds
Child terms with annotated genes: allantoinase activity (1); dihydroorotase activity (1); dihydropyrimidinase activity (1); 5-oxoprolinase (ATP-hydrolyzing) activity (3)
Aspect: molecular function
Evidence codes: IEA electronic annotation

Genes annotated directly (3):
- ANIA_04603 (allantoinase alX): enables, IEA
- ANIA_08418 (hydantoinase/dihydropyrimidinase family protein): enables, IEA
- ANIA_10131 (dihydroorotase): enables, IEA

Further genes annotated to more specific terms (3):
- ANIA_05652 (uncharacterized protein)
- ANIA_08779 (uncharacterized protein)
- ANIA_03972 (5-oxoprolinase)
